# Dual incision in TC-NER

Organism: Homo sapiens
Source: Harmonizome dataset Reactome Pathways 2024
Set type: pathway
Association: protein-pathway associations from curated pathways
Measurement: association by literature curation

Genes (63):
- POLE (DNA polymerase epsilon, catalytic subunit)
- UBA52 (ubiquitin A-52 residue ribosomal protein fusion product 1)
- POLR2K (RNA polymerase II, I and III subunit K)
- POLR2J (RNA polymerase II subunit J)
- POLR2H (RNA polymerase II, I and III subunit H)
- POLR2B (RNA polymerase II subunit B)
- GTF2H5 (general transcription factor IIH subunit 5)
- RPA3 (replication protein A3)
- POLR2F (RNA polymerase II, I and III subunit F)
- ERCC2 (ERCC excision repair 2, TFIIH core complex helicase subunit)
- RPA2 (replication protein A2)
- CDK7 (cyclin dependent kinase 7)
- POLR2D (RNA polymerase II subunit D)
- GTF2H1 (general transcription factor IIH subunit 1)
- RPA1 (replication protein A1)
- POLR2A (RNA polymerase II subunit A)
- UBC (ubiquitin C)
- RBX1 (ring-box 1)
- POLR2I (RNA polymerase II subunit I)
- ERCC1 (ERCC excision repair 1, endonuclease non-catalytic subunit)
- ERCC8 (ERCC excision repair 8, CSA ubiquitin ligase complex subunit)
- RFC4 (replication factor C subunit 4)
- RFC5 (replication factor C subunit 5)
- CCNH (cyclin H)
- XPA (XPA, DNA damage recognition and repair factor)
- POLR2L (RNA polymerase II, I and III subunit L)
- PRPF19 (pre-mRNA processing factor 19)
- GTF2H2 (general transcription factor IIH subunit 2)
- RFC1 (replication factor C subunit 1)
- RFC2 (replication factor C subunit 2)
- ERCC5 (ERCC excision repair 5, endonuclease)
- POLD3 (DNA polymerase delta 3, accessory subunit)
- ERCC3 (ERCC excision repair 3, TFIIH core complex helicase subunit)
- DDB1 (damage specific DNA binding protein 1)
- ZNF830 (zinc finger protein 830)
- POLR2C (RNA polymerase II subunit C)
- POLR2E (RNA polymerase II, I and III subunit E)
- GTF2H4 (general transcription factor IIH subunit 4)
- TCEA1 (transcription elongation factor A1)
- ERCC4 (ERCC excision repair 4, endonuclease catalytic subunit)
- GTF2H3 (general transcription factor IIH subunit 3)
- AQR (aquarius intron-binding spliceosomal factor)
- CUL4B (cullin 4B)
- POLD4 (DNA polymerase delta 4, accessory subunit)
- ERCC6 (ERCC excision repair 6, chromatin remodeling factor)
- XAB2 (XPA binding protein 2)
- PCNA (proliferating cell nuclear antigen)
- POLE2 (DNA polymerase epsilon 2, accessory subunit)
- POLD2 (DNA polymerase delta 2, accessory subunit)
- RPS27A (ribosomal protein S27a)
- RFC3 (replication factor C subunit 3)
- POLR2G (RNA polymerase II subunit G)
- MNAT1 (MNAT1 component of CDK activating kinase)
- CUL4A (cullin 4A)
- USP7 (ubiquitin specific peptidase 7)
- POLD1 (DNA polymerase delta 1, catalytic subunit)
- POLK (DNA polymerase kappa)
- POLE3 (DNA polymerase epsilon 3, accessory subunit)
- UVSSA (UV stimulated scaffold protein A)
- PPIE (peptidylprolyl isomerase E)
- ISY1 (ISY1 spliceosome associated protein)
- POLE4 (DNA polymerase epsilon 4, accessory subunit)
- UBB (ubiquitin B)

Link: https://reactome.org/PathwayBrowser/#/R-HSA-6782135
